# RFX3 human tf ARCHS4 coexpression

Organism: Homo sapiens
Source: Enrichr library ARCHS4 TFs Coexp
Set type: genes whose expression correlates most with the named gene across public RNA-seq samples
Resource: http://amp.pharm.mssm.edu/archs4

Genes (299):
ABI2, ADGRL3, ADGRV1, AGPAT4, AK7, AKAP6, ANK2, APC, ARK2C, ARL3, ARMC3, ARMH4, ASTN1, ATAT1, AUTS2, BAZ2B, BNIP3, BOC, BTBD17, C18orf32, C6orf118, C7orf57, CABCOCO1, CALM2, CAPS,
CAPSL, CBX5, CC2D2A, CCDC146, CCDC40, CCDC88A, CD200, CDH2, CDHR3, CDO1, CDON, CEP170, CETN2, CFAP100, CFAP126, CFAP144, CFAP206, CFAP210, CFAP221, CFAP263, CFAP276, CFAP43, CFAP44, CFAP46, CFAP52,
CFAP61, CFAP65, CFAP70, CFAP77, CFAP90, CFAP91, CHD7, CHL1, CIBAR2, CIMAP3, CKB, CLXN, CNN3, CRISPLD1, CRMP1, CSMD3, CSRNP3, CTNNA2, CXADR, CXXC4, DACH1, DCC, DCDC2B, DCLK1, DENND6B,
DLEC1, DNAAF1, DNAAF11, DNAH10, DNAH12, DNAH2, DNAH3, DNAH6, DNAH7, DNAH9, DNAI1, DNAI2, DNAI3, DNALI1, DPCD, DPYSL2, DPYSL5, DRC1, DRC3, DRC9, DYNC1I2, DYNC2LI1, DYNLRB2, DZIP3, EFCAB6,
EFHC1, ELAVL4, EPHA4, EPHB1, EPM2AIP1, FABP7, FAM13C, FAM171B, FAM216B, FAM227A, FAM229B, FAM81B, FANK1, FAT3, FBXL2, FBXO21, FEZ1, FEZF1, FNBP1L, FOXG1, FOXJ1, FSD1L, FUT9, GET1, GNG2,
GPM6B, GREB1L, GRIA1, GSTA4, H3-3A, HDAC2, HECTD2, HMGN3, HOATZ, HSDL1, HYDIN, IFT22, IFT81, IL17RD, ILDR2, IQCK, ISLR2, JAKMIP2, KCNT2, KIF1B, KIF21A, KIF27, KIF3A, KIFAP3, LCORL,
LRP2BP, LRRC10B, LRRC49, LRRC7, LRRIQ1, LRRTM4, MAGED1, MAGED2, MAGED4, MAGED4B, MAGI1, MAP1B, MAP2, MAP3K13, MAP3K19, MAP6, MAPK10, MAPK15, MARCHF6, MDH1B, MLF1, MLLT11, MORN2, MORN5, MSMO1,
MYEF2, NCAN, NELL2, NKAIN4, NME5, NOL4, NOVA1, NPAS3, NPHP1, NREP, NTRK2, NWD1, ODAD4, OSCP1, PAK3, PCDHB2, PCDHGB6, PFN2, PGAP1, PHTF1, PHYHIPL, PLCH1, PNMA1, POU3F2, POU3F3,
PPIL6, PPP1R42, PTBP2, PTN, PTPRD, RAB36, RABL2A, RCN2, RFX4, RIMKLB, RO60, ROPN1L, RP11-467J12.4, RP3-403A15.5, RSPH1, RSPH4A, RUFY2, RUFY3, SANBR, SAXO2, SAXO4, SCHIP1, SCOC, SEMA5B, SEPTIN3,
SETBP1, SLIT2, SNAPC3, SNCAIP, SNTN, SOX11, SPA17, SPAG16, SPAG17, SPAG6, SPAG8, SPAG9, SPEF1, SPEF2, SRGAP3, SRP14, SRP9, SSBP2, STK33, STMN1, STOML3, STOX2, SYT11, TCF12, TCTN1,
TCTN2, TEKT1, TIA1, TMEM169, TMEM231, TMEM232, TMEM67, TMSB15A, TMSB15B, TNKS, TOX3, TP53BP1, TPPP3, TRIM2, TRIM36, TRIM9, TSPAN19, TSPAN3, TSPAN6, TTC29, TTC3, TTLL9, TTYH1, TUB, TUBA1A,
TUBB2B, TUBB3, TUT4, UBE2E3, UBXN10, VWA3B, WDR17, WNK3, WSB1, YWHAQ, ZBBX, ZC2HC1A, ZKSCAN1, ZMYND10, ZNF254, ZNF260, ZNF292, ZNF462, ZNF474, ZNF532, ZNF606, ZNF608, ZNF737, ZNF738
